Organism: Mus musculus
Source: Mouse Genome Informatics, Mammalian Phenotype annotations of single-gene genotypes

Genes whose perturbation gives this phenotype (44):
- Adamts17 (ADAM metallopeptidase with thrombospondin type 1 motif 17): Adamts17<tm1.2Taks>/Adamts17<tm1.2Taks> PMID:31201465
- Adamtsl2 (ADAMTS-like 2): Adamtsl2<stb>/Adamtsl2<stb> PMID:5713631
- can (cartilage anomaly): can/can PMID:5548212
- Col2a1 (collagen, type II, alpha 1): Col2a1<Lpk>/Col2a1<+> PMID:22028304; Col2a1<tm1Dshh>/Col2a1<tm1Dshh> PMID:24475193
- Creb3l2 (cAMP responsive element binding protein 3-like 2): Creb3l2<tm1Kaim>/Creb3l2<tm1Kaim> PMID:19767744
- Csgalnact1 (chondroitin sulfate N-acetylgalactosaminyltransferase 1): Csgalnact1<tm1.1Migar>/Csgalnact1<tm1.1Migar> PMID:20812917
- Dym (dymeclin): Dym<Gt(GTR1.3)1Rul>/Dym<Gt(GTR1.3)1Rul> PMID:18852472
- Egr2 (early growth response 2): Egr2<tm1Pch>/Egr2<tm1Pch> PMID:8565822
- Evc (EvC ciliary complex subunit 1): Evc<tm1Jago>/Evc<tm1Jago> PMID:17660199
- Evc2 (EvC ciliary complex subunit 2): Evc2<tm1.1Vlrp>/Evc2<tm1.1Vlrp> PMID:23026747
- Fgfr2 (fibroblast growth factor receptor 2): Fgfr2<tm3.1Lni>/Fgfr2<tm3.1Lni> PMID:12135917; Fgfr2<tm3.1Cxd>/Fgfr2<+> PMID:18242159
- Fgfr3 (fibroblast growth factor receptor 3): Fgfr3<tm1Cxd>/Fgfr3<tm1Cxd> PMID:9887329; Fgfr3<tm2Wei>/Fgfr3<+> PMID:10200283; Fgfr3<tm3.1Cxd>/Fgfr3<tm3.1Cxd> PMID:10587515; 4 more
- Flnb (filamin, beta): Flnb<tm1Vshn>/Flnb<tm1Vshn> PMID:17510210
- Fosl2 (fos-like antigen 2): Fosl2<tm1Wag>/Fosl2<tm1Wag> PMID:15509771
- Ghr (growth hormone receptor): Ghr<tm1Arge>/Ghr<tm1Arge> PMID:11133160
- Ift80 (intraflagellar transport 80): Ift80<Gt(AN0245)Wtsi>/Ift80<Gt(AN0245)Wtsi> PMID:21227999
- Igf1 (insulin-like growth factor 1): Igf1<tm1Arge>/Igf1<tm1Arge> PMID:11133160
- Ihh (Indian hedgehog): Ihh<tm1Amc>/Ihh<tm1Amc> PMID:10465785
- Intu (inturned planar cell polarity protein): Intu<dtm>/Intu<dtm> PMID:25774014
- Itga10 (integrin, alpha 10): Itga10<tm1Ref>/Itga10<tm1Ref> PMID:15713743
- Kdm6b (KDM1 lysine (K)-specific demethylase 6B): Kdm6b<tm1.1Cdcn>/Kdm6b<tm1.1Cdcn> PMID:25587042
- Kl (klotho): Kl<ecalc1>/Kl<ecalc1> PMID:25860694
- Lgals3 (lectin, galactose binding, soluble 3): Lgals3<tm1Poi>/Lgals3<tm1Poi> PMID:11133164
- Mex3c (mex3 RNA binding family member C): Mex3c<Gt(DD0642)Wtsi>/Mex3c<Gt(DD0642)Wtsi> PMID:22357625
- Mgp (matrix Gla protein): Mgp<tm1Kry>/Mgp<tm1Kry> PMID:9052783
- Nlrp3 (NLR family, pyrin domain containing 3): Nlrp3<tm3.1Hhf>/Nlrp3<+> PMID:22558291
- Nppc (natriuretic peptide type C): Nppc<tm1Yog>/Nppc<tm1Yog> PMID:11259675; Nppc<lbab>/Nppc<lbab> PMID:22271248
- Npr2 (natriuretic peptide receptor 2): Npr2<cn>/Npr2<cn> PMID:5713631; Npr2<tm1Gar>/Npr2<tm1Gar> PMID:15572448
- Papss2 (3'-phosphoadenosine 5'-phosphosulfate synthase 2): Papss2<bm>/Papss2<bm> PMID:5713631; Papss2<bm>/Papss2<bm> PMID:67117
- Pkd1 (polycystin 1, transient receptor potential channel interacting): Pkd1<tm2Jzh>/Pkd1<tm2Jzh> PMID:11689485
- Prkar1a (protein kinase, cAMP dependent regulatory, type I, alpha): Prkar1a<tm1.1Geno>/Prkar1a<+> PMID:27589370
- Prkcd (protein kinase C, delta): Prkcd<tm1Kin>/Prkcd<tm1Kin> PMID:17199045
- Prrx1 (paired related homeobox 1): Prrx1<tm1Bhr>/Prrx1<tm1Bhr> PMID:18198333
- Ror2 (receptor tyrosine kinase-like orphan receptor 2): Ror2<tm1Ymi>/Ror2<tm1Ymi> PMID:14745966
- Sik3 (SIK family kinase 3): Sik3<tm1Htake>/Sik3<tm1Htake> PMID:22318228
- Slc10a7 (solute carrier family 10 (sodium/bile acid cotransporter family), member 7): Slc10a7<tm1a(EUCOMM)Hmgu>/Slc10a7<tm1a(EUCOMM)Hmgu> PMID:30082715
- Smpd3 (sphingomyelin phosphodiesterase 3, neutral): Smpd3<tm1Wst>/Smpd3<tm1Wst> PMID:15764706
- Snap25 (synaptosomal-associated protein 25): Snap25<tm1Bark>/Snap25<tm1Bark> PMID:19043548
- Spred2 (sprouty-related EVH1 domain containing 2): Spred2<Gt(XB228)Byg>/Spred2<Gt(XB228)Byg> PMID:15946934
- Thra (thyroid hormone receptor alpha): Thra<tm2Jas>/Thra<tm2Jas> PMID:17327419; Thra<tm1Syc>/Thra<+> PMID:16051666
- Tnni2 (troponin I, skeletal, fast 2): Tnni2<tm1Sgao>/Tnni2<tm1Sgao> PMID:25340332
- tsl: tsl/tsl
- Twsg1 (twisted gastrulation BMP signaling modulator 1): Twsg1<tm1Nosa>/Twsg1<tm1Nosa> PMID:12665593
- Xylt1 (xylosyltransferase 1): Xylt1<npo>/Xylt1<npo> PMID:24161523

Phenotype: decreased width of hypertrophic chondrocyte zone
decreased width of cartilage cell matrix layer
Identifier: MP:0003409
Synonyms: reduced width of hypertrophic chondrocyte zone
Parent terms: is a abnormal long bone hypertrophic chondrocyte zone
